GO term: peptide-O-fucosyltransferase activity
Species: Caenorhabditis elegans
Database: Gene Ontology annotations
Description: Catalysis of the transfer of an alpha-L-fucosyl residue from GDP-beta-L-fucose to the serine hydroxy group of a protein acceptor.
Identifier: GO:0046922
Parent terms: is a fucosyltransferase activity; is a catalytic activity, acting on a protein
Aspect: molecular function
Evidence codes: IBA biological aspect of ancestor; IDA direct assay; IEA electronic annotation; ISS sequence or structural similarity

Genes annotated directly (2):
- pad-2 (GDP-fucose protein O-fucosyltransferase 2): enables, IDA PMID:26854667; IEA; ISS; IBA
- pfut-1 (GDP-fucose protein O-fucosyltransferase 1): enables, IDA PMID:21966509; IEA; ISS PMID:11524432
